Organism: Caenorhabditis elegans
Source: Alliance of Genome Resources curated wild-type expression

Genes expressed here (3):
- lin-17 (Frizzled-4): (Nematoda Life Stage, in situ reporter) PMID:16631156
- mcm-4 (DNA replication licensing factor mcm-4): (Nematoda Life Stage, immunohistochemistry) PMID:21146520
- psa-3 (Transcriptional coregulator psa-3): (Nematoda Life Stage, in situ reporter) PMID:16824957

Structure: TL.ap
cell, which is the posterior descendent of TL.a.
Identifier: WBbt:0007010
Parent terms: is a post-embryonic cell
